Organism: Homo sapiens
Source: miEAA, GO Annotations indirect mature

microRNAs (27):
- hsa-miR-1207-5p
- hsa-miR-193b-3p
- hsa-miR-25-3p
- hsa-miR-27a-3p
- hsa-miR-27b-3p
- hsa-miR-3127-5p
- hsa-miR-324-5p
- hsa-miR-335-5p
- hsa-miR-3918
- hsa-miR-4270
- hsa-miR-4300
- hsa-miR-4436b-3p
- hsa-miR-4441
- hsa-miR-4632-5p
- hsa-miR-4763-3p
- hsa-miR-5591-5p
- hsa-miR-6515-3p
- hsa-miR-6721-5p
- hsa-miR-6726-5p
- hsa-miR-6735-5p
- hsa-miR-6754-5p
- hsa-miR-6821-3p
- hsa-miR-6879-5p
- hsa-miR-7843-5p
- hsa-miR-877-3p
- hsa-miR-920
- hsa-miR-92a-3p

microRNA set: positive regulation of cristae formation (GO:1903852)
